positive regulation of fatty acid oxidation
Xenopus laevis, Gene Ontology annotations

Any process that activates or increases the frequency, rate or extent of fatty acid oxidation.

Identifier: GO:0046321
Synonyms: up regulation of fatty acid oxidation; up-regulation of fatty acid oxidation; upregulation of fatty acid oxidation
Parent terms: is a positive regulation of fatty acid metabolic process; is a regulation of fatty acid oxidation
Regulates: positively regulates fatty acid oxidation
Aspect: biological process
Evidence codes: ISS sequence or structural similarity

Genes annotated directly (1):
- klhl25.L (kelch like family member 25 L homeolog): acts upstream of or within, ISS
